# interstitial cystitis

Organism: Rattus norvegicus
Source: Alliance of Genome Resources disease annotations
Evidence codes: IEA electronic annotation; IEP expression pattern

A condition with recurring discomfort or pain in the URINARY BLADDER and the surrounding pelvic region without an identifiable disease. Severity of pain in interstitial cystitis varies greatly and often is accompanied by increased urination frequency and urgency.

Associated genes (22):
- Adrb2 (adrenoceptor beta 2): implicated via orthology, IEA based on ADRB2 (Hsa)
- Aif1 (allograft inflammatory factor 1): marker, IEP PMID:30989724
- Ccnd1 (cyclin D1): marker, IEP PMID:38842512
- Cdk2 (cyclin dependent kinase 2): marker, IEP PMID:38842512
- Cdk6 (cyclin-dependent kinase 6): marker, IEP PMID:38842512
- Crp (C-reactive protein): marker via orthology, IEA based on CRP (Hsa)
- Csf1 (colony stimulating factor 1): implicated via orthology, IEA based on CSF1 (Hsa)
- Csf2 (colony stimulating factor 2): marker, IEP PMID:18848347
- Cxcl1 (C-X-C motif chemokine ligand 1): marker, IEP PMID:38842512
- Cxcl10 (C-X-C motif chemokine ligand 10): marker, IEP PMID:38842512
- Cxcl11 (C-X-C motif chemokine ligand 11): marker, IEP PMID:38842512
- Erbb2 (erb-b2 receptor tyrosine kinase 2): marker, IEP PMID:30989724
- Erbb4 (erb-b2 receptor tyrosine kinase 4): marker, IEP PMID:30989724
- Hif1a (hypoxia inducible factor 1 subunit alpha): marker, IEP PMID:38842512
- Mapk14 (mitogen activated protein kinase 14): marker, IEP PMID:30989724
- Mki67 (marker of proliferation Ki-67): marker via orthology, IEA based on MKI67 (Hsa)
- Mtor (mechanistic target of rapamycin kinase): marker via orthology, IEA based on MTOR (Hsa)
- Ngf (nerve growth factor): marker via orthology, IEA based on NGF (Hsa) | marker, IEP PMID:38842512
- Nos2 (nitric oxide synthase 2): marker, IEP PMID:21179332
- Nrg1 (neuregulin 1): marker, IEP PMID:30989724
- Vcam1 (vascular cell adhesion molecule 1): marker via orthology, IEA based on VCAM1 (Hsa)
- Vegfa (vascular endothelial growth factor A): marker, IEP PMID:38842512

Identifier: DOID:13949
Synonyms: interstitial cystitides; painful bladder syndrome; ulcerative cystitis
Parent terms: is a cystitis
